# ETS2

Organism: Homo sapiens
Source: miEAA, TransmiR Transcription factors precursor

microRNAs (2):
- hsa-mir-155
- hsa-mir-196b
